Organism: Homo sapiens
Source: miEAA, miRTarBase mature

microRNAs (82):
hsa-miR-10a-5p, hsa-miR-10b-5p, hsa-miR-1247-3p, hsa-miR-1273h-5p, hsa-miR-1277-5p, hsa-miR-129-5p, hsa-miR-1305, hsa-miR-149-3p, hsa-miR-153-3p, hsa-miR-1825, hsa-miR-199a-5p, hsa-miR-199b-5p, hsa-miR-24-3p, hsa-miR-30b-3p, hsa-miR-30c-1-3p, hsa-miR-30c-2-3p, hsa-miR-3122, hsa-miR-335-3p, hsa-miR-339-5p, hsa-miR-3664-3p, hsa-miR-3671, hsa-miR-3680-3p, hsa-miR-3689a-3p, hsa-miR-3689b-3p, hsa-miR-3689c,
hsa-miR-383-3p, hsa-miR-3913-5p, hsa-miR-4284, hsa-miR-4421, hsa-miR-4433a-3p, hsa-miR-448, hsa-miR-4494, hsa-miR-4505, hsa-miR-450a-1-3p, hsa-miR-450b-5p, hsa-miR-4684-5p, hsa-miR-4695-5p, hsa-miR-4722-5p, hsa-miR-4728-5p, hsa-miR-4731-5p, hsa-miR-4742-3p, hsa-miR-4768-3p, hsa-miR-485-5p, hsa-miR-486-3p, hsa-miR-486-5p, hsa-miR-499b-5p, hsa-miR-507, hsa-miR-510-5p, hsa-miR-548as-3p, hsa-miR-548av-5p,
hsa-miR-548az-5p, hsa-miR-548k, hsa-miR-548n, hsa-miR-548t-5p, hsa-miR-548u, hsa-miR-557, hsa-miR-5693, hsa-miR-5699-3p, hsa-miR-5787, hsa-miR-593-3p, hsa-miR-607, hsa-miR-624-5p, hsa-miR-6513-5p, hsa-miR-656-3p, hsa-miR-660-5p, hsa-miR-665, hsa-miR-6721-5p, hsa-miR-6732-3p, hsa-miR-6779-5p, hsa-miR-6780a-5p, hsa-miR-6785-5p, hsa-miR-6788-5p, hsa-miR-6799-5p, hsa-miR-6818-3p, hsa-miR-6883-5p,
hsa-miR-6884-5p, hsa-miR-6895-3p, hsa-miR-7106-5p, hsa-miR-7161-5p, hsa-miR-7977, hsa-miR-8054, hsa-miR-887-5p

microRNA set: CRIPT
